Factor: gl (glass)
Species: Drosophila melanogaster
Database: GTRD 18.06
Method: at least one ChIP-seq meta-cluster of the factor in the promoter, -1000 to +100 bp from the transcription start site

Bound genes (11):
- His-Psi:CR33805 (pseudo)
- sncRNA:430t (small non-coding RNA 430t)
- His1:CG33807 (histone H1)
- His2A:CG33865 (histone H2A)
- mt:ND4L (mitochondrial NADH-ubiquinone oxidoreductase chain 4L)
- Hsp70Ba (Heat shock protein 70 Ba)
- mt:tRNA:Ser-TGA (mitochondrial transfer RNA:Serine-TGA)
- mt:tRNA:Pro-TGG (mitochondrial transfer RNA:Proline-TGG)
- His4:CG33907 (histone H4)
- cathD (cathepsin D)
- His-Psi:CR31614 (pseudo)
